Echovirus E4 3D
Homo sapiens, Enrichr library Virus-Host PPI P-HIPSTer 2020

Set type: human proteins that interact, or are predicted to interact, with a virus or viral protein
Resource: http://phipster.org/

Genes (50):
- ACBD7 (acyl-CoA binding domain containing 7)
- APP (amyloid beta precursor protein)
- BAG3 (BAG cochaperone 3)
- BRCA1 (BRCA1 DNA repair associated)
- CAND1 (cullin associated and neddylation dissociated 1)
- CD55 (CD55 molecule (Cromer blood group))
- CD8A (CD8 subunit alpha)
- CDK2 (cyclin dependent kinase 2)
- CTNNB1 (catenin beta 1)
- CUL1 (cullin 1)
- CUL3 (cullin 3)
- CXADR (CXADR cell adhesion molecule)
- EGFR (epidermal growth factor receptor)
- ELAVL1 (ELAV like RNA binding protein 1)
- ESR1 (estrogen receptor 1)
- GRB2 (growth factor receptor bound protein 2)
- GSK3B (glycogen synthase kinase 3 beta)
- H2AC1 (H2A clustered histone 1)
- H2AC11 (H2A clustered histone 11)
- H2AC12 (H2A clustered histone 12)
- H2AC14 (H2A clustered histone 14)
- H2AC18 (H2A clustered histone 18)
- H2AC20 (H2A clustered histone 20)
- H2AC25 (H2A clustered histone 25)
- H2AC4 (H2A clustered histone 4)
- H2AC6 (H2A clustered histone 6)
- H2AC7 (H2A clustered histone 7)
- H2AJ (H2A.J histone)
- H2AX (H2A.X variant histone)
- H4C1 (H4 clustered histone 1)
- HSPA4 (heat shock protein family A (Hsp70) member 4)
- ING2 (inhibitor of growth family member 2)
- NPM1 (nucleophosmin 1)
- SFN (stratifin)
- SMARCA5 (SNF2 related chromatin remodeling ATPase 5)
- SNX6 (sorting nexin 6)
- SQSTM1 (sequestosome 1)
- STAT3 (signal transducer and activator of transcription 3)
- TAP2 (transporter 2, ATP binding cassette subfamily B member)
- TERF2 (telomeric repeat binding factor 2)
- TP53 (tumor protein p53)
- TRIB3 (tribbles pseudokinase 3)
- UBC (ubiquitin C)
- UBD (ubiquitin like modifier D)
- YWHAB (tyrosine 3-monooxygenase/tryptophan 5-monooxygenase activation protein beta)
- YWHAE (tyrosine 3-monooxygenase/tryptophan 5-monooxygenase activation protein epsilon)
- YWHAG (tyrosine 3-monooxygenase/tryptophan 5-monooxygenase activation protein gamma)
- YWHAH (tyrosine 3-monooxygenase/tryptophan 5-monooxygenase activation protein eta)
- YWHAQ (tyrosine 3-monooxygenase/tryptophan 5-monooxygenase activation protein theta)
- YWHAZ (tyrosine 3-monooxygenase/tryptophan 5-monooxygenase activation protein zeta)
